Organism: Homo sapiens
Source: Rat Genome Database disease ontology annotations
Evidence codes: IAGP association of genotype and phenotype

Genes annotated directly (1):
- FBXO43 (F-box protein 43): IAGP from ClinVar; IAGP from OMIM

Disease: spermatogenic failure 64
A spermatogenic failure characterized by male infertility due to oligoasthenoteratozoospermia or nonobstructive azoospermia that has material basis in homozygous or compound heterozygous mutation in the FBXO43 gene on chromosome 8q22.2.
Identifier: DOID:0112353
Synonyms: SPGF64
Parent terms: is a autosomal recessive disease; is a spermatogenic failure
